Adipose-derived Stromal Cell Adipose Tissue Human
Homo sapiens, Enrichr library CellMarker 2024

Set type: marker genes of a cell type
Resource: http://bio-bigdata.hrbmu.edu.cn/CellMarker/

Genes (17):
ANPEP CD34 CD44 CDH5 ITGB1 KLF4 MME MYC NANOG NT5E PECAM1 POU5F1 PTPRC SOX2 TFRC THY1 VCAM1
